Organism: Homo sapiens
Source: Rat Genome Database disease ontology annotations
Evidence codes: IAGP association of genotype and phenotype

Genes annotated directly (1):
- CD79B (CD79b molecule): IAGP from ClinVar; IAGP from OMIM; IAGP from ClinVar PMID:16199547; 4 more

Disease: agammaglobulinemia 6
An agammaglobulinemia that has material basis in homozygous mutation in the CD79B gene on chromosome 17q23.
Identifier: DOID:0081138
Synonyms: Agammaglobulinemia 6, Autosomal Recessive; AGAMMAGLOBULINEMIA, AUTOSOMAL RECESSIVE, DUE TO CD79B DEFECT; AGM6
Parent terms: is a autosomal recessive disease; is a agammaglobulinemia
